Isolated exencephaly ORPHA:563612
Homo sapiens, Enrichr library Orphanet Augmented 2021

Set type: genes associated with a disease
Resource: http://www.orphadata.org/

Genes (102):
SLC7A8, HECTD4, SEMA6A, SDK2, ZNF423, NISCH, ADGRL1, RALGPS1, TRAK1, PPP1R12B, SLC25A29, SCN4B, RGMA, SREBF2, LGI4, WDTC1, TSPAN11, MGAT3, APCDD1, GRIK5, KLHDC8A, CNTFR, TRO, TSPOAP1, SMOC2,
SLC35E2B, PNMA8B, ARID1A, EFS, SHISA6, NDRG2, ITGA9, CDHR1, WNK2, SSBP3, VANGL2, MEGF8, KIF1A, CPXM1, CLCN6, SALL2, LRRC4B, ZNF608, HEPH, CRB2, MTHFR, ANKS1A, RERE, SHC2, WSCD2,
AUTS2, LINGO1, MAPK8IP3, NDN, APOE, DCHS1, GABBR1, SLC22A23, ZNF853, NUMA1, ARVCF, BEX4, ATP1B2, SORCS1, ADCY5, SYNGR1, FREM1, SYNGAP1, HDAC6, KCNH2, POGZ, MYO18A, OBSCN, AHDC1, RYR1,
ZSCAN18, SEMA5B, SMIM10L2A, FXYD6, PACS2, MCF2L, PNCK, SEMA6C, VASH1, RUFY3, RIMBP2, ARID1B, PRRC2B, ASTN1, LRRN1, ATP6V0A1, SRGAP3, GTPBP1, KIAA0319L, ADD1, TMEM178A, DNMT3A, CROCC, ASXL3, NYNRIN,
CBFA2T2, RGS12
